Pressure Ulcer
Homo sapiens, Enrichr library DisGeNET

Set type: genes associated with a disease
Resource: https://www.disgenet.org

Genes (9):
ASIC3, FGF2, HIF1A, IL10, MIR885, MMP19, TMSB4X, VDR, VEGFA
